Cell type: Neuroendocrine cell, Lung, Lung Adenocarcinoma
Species: Homo sapiens
Database: CellMarker 2.0
Cell Ontology: CL:0000165
Papers: Single-cell RNA sequencing reveals distinct tumor microenvironmental patterns in lung adenocarcinoma. Oncogene 2021 (PMID 34663877)
Tissue: Lung
Condition: Lung Adenocarcinoma

Marker genes (3):
- CHGA (chromogranin A): experiment (PMID 34663877)
- ASCL1 (achaete-scute family bHLH transcription factor 1): experiment (PMID 34663877)
- CALCA (calcitonin related polypeptide alpha): experiment (PMID 34663877)
